Organism: Mus musculus
Source: Mouse Genome Informatics, Mammalian Phenotype annotations of single-gene genotypes

Genes whose perturbation gives this phenotype (13):
- Trp53bp2 (transformation related protein 53 binding protein 2): Trp53bp2<tm1Xlu>/Trp53bp2<tm1Xlu> PMID:20619750
- Ticam1 (TIR domain containing adaptor molecule 1): Ticam1<Lps2>/Ticam1<Lps2> PMID:18981228
- Tlr4 (toll-like receptor 4): Tlr4<lps-del>/Tlr4<lps-del> PMID:18981228
- Rpl24 (ribosomal protein L24): Rpl24<Bst>/Rpl24<+> PMID:10049578
- Crx (cone-rod homeobox): Crx<em1Smgc>/Crx<em1Smgc> PMID:37963072; Crx<em1Smgc>/Crx<+> PMID:37963072
- Eml1 (echinoderm microtubule associated protein like 1): Eml1<tvrm360>/Eml1<tvrm360> PMID:32221352
- E2f1 (E2F transcription factor 1): E2f1<tm1Meg>/E2f1<tm1Meg> PMID:17608565
- Mab21l2 (mab-21-like 2): Mab21l2<tm1Nao>/Mab21l2<tm1Nao> PMID:15385160
- Vsx2 (visual system homeobox 2): Vsx2<or-J>/Vsx2<or-J> PMID:827941
- Irs2 (insulin receptor substrate 2): Irs2<tm1Mfw>/Irs2<tm1Mfw> PMID:15689562
- Myd88 (myeloid differentiation primary response gene 88): Myd88<tm1Aki>/Myd88<tm1Aki> PMID:18981228
- Yap1 (yes-associated protein 1): Yap1<tm1.1Hmc>/Yap1<+> PMID:32801350
- Fign (fidgetin): Fign<fi>/Fign<fi> PMID:1001817

Phenotype: abnormal retina progenitor cell morphology
any structural anomaly of the cells that give rise to the various cells of the retina
Identifier: MP:0006071
Synonyms: abnormal retinal progenitor cell morphology
Parent terms: is a abnormal retina development
